Muscle fiber intracytoplasmic reducing inclusion bodies
Homo sapiens, Human Phenotype Ontology gene annotations

Intracytoplasmic inclusions in myofibers that reduce nitro-blue tetrazolium (NBT) and thus stain strongly with the menadione-NBT stain.

Identifier: HP:0034320
Synonyms: Intracytoplasmic myofiber reducing inclusion bodies
Parent terms: is a Muscle fiber cytoplasmatic inclusion bodies

Genes with this phenotype in their diseases (1):
- FHL1 (four and a half LIM domains 1): reducing body myopathy 1B (OMIM:300718, 2/2); myopathy, reducing body, X-linked, early-onset, severe (OMIM:300717, 2/2)
